Organism: Homo sapiens
Source: TargetScanHuman 8.0
Method: default predictions from seed matches in 3' UTRs; a lower score predicts stronger repression

Cumulative weighted context++ score -0.4 or lower (213):
ACAA2, ACADM, ACSL1, ADI1, AIF1L, AKAP19, AKT2, AL626787.1, ANAPC7, ANTXR2, ANXA5, ANXA7, ARFIP1, ARG2, ARHGDIA, ATMIN, ATP11A, ATP6V0A2, ATP6V0E1, BMP6, BMPR1A, C1GALT1, CASC3, CBFB, CBLN4,
CCDC117, CCDC50, CCL2, CD164, CD276, CDK4, CLDN11, CMTM7, COBLL1, COPZ1, COTL1, CPNE5, DAB2, DNAJC1, EFCAB14, ELAPOR2, ELK4, ELL2, ELOVL5, EPHA3, EPHX4, ERF, ESRP1, F11R, FAM222B,
FAM53B, FAM78A, FAM89A, FAR1, FKBP15, FOXQ1, GABRA6, GALNT4, GAS1, GK5, GLTP, GNA13, GOLM2, GPAT3, GPR50, GPR85, GSS, GUCD1, GXYLT1, GZF1, HBP1, HMGXB4, IPO4, ITPR3, JAG1,
JPT2, KATNA1, KCNJ6, KDELR2, KIAA1671, KLF4, KLHL17, LANCL3, LCP1, LINC01560, LIPA, LITAF, LMAN2L, LPIN1, LPP, LRGUK, LRRC58, LYSMD3, MAGT1, MAPK4, MAPRE1, MARCHF7, MARCHF8, MATCAP2, MBOAT2,
MCUR1, MICAL2, MIGA1, MITF, MLANA, MORC4, MPZL1, MTMR6, MTX3, MYCBP, MYLIP, MYO10, NATD1, NDFIP1, NEK6, NEUROG3, NFATC1, NFIB, NR3C1, NR3C2, NXT2, OIP5, OSBPL3, OTUD1, OTUD4,
OXSR1, PALLD, PALM2AKAP2, PCSK6, PDCD6, PEA15, PGM2, PI4K2B, PIK3C2A, PIK3CA, PLCXD3, PLIN3, POC1B-GALNT4, POFUT3, POLR3G, PPP1R13L, PSMD5, PTBP1, PTBP2, PTPN12, QDPR, QKI, RAB27A, RALGPS2, RAP2A,
RASSF8, RAVER1, RAVER2, RBMS1, REEP1, RGS9, RHOG, RHOQ, RLIM, ROCK1, RPIA, RPS6KB1, RRBP1, RWDD4, SCAMP2, SEC61A2, SELENOI, SERTAD3, SIGMAR1, SLBP, SLC10A7, SLC16A1, SLC16A13, SLC25A20, SLC30A4,
SLC35B2, SLC41A2, SLC48A1, SLC50A1, SLC71A2, SLC7A8, SNCAIP, SNX6, SP1, SP3, SPRY1, SUCLG2, SURF4, SUSD6, SYMPK, TARBP1, TBC1D14, TBC1D9B, TCF3, TEAD1, TECTB, TIA1, TMEM109, TMEM134, TOR3A,
TPD52L2, VAMP3, VSNL1, WASF1, XKR6, XYLT1, YOD1, ZCWPW2, ZDHHC8, ZNF449, ZNF503, ZNF608, ZNF772

Score from -0.4 to -0.2 (571):
GJA9, MACROD2, SPOPL, LCOR, NEFM, MAPK10, STEAP2, NID1, ERC2, KDM1B, RRAGD, VAT1L, SNRPB2, PTER, CMTM6, SLC4A7, TACC1, RASAL2, FRS2, AHR, SERP1, SLC26A2, CREBRF, YIPF6, PDE4A,
EBF1, ZNRF3, KATNBL1, RAD17, MLLT3, AKAP6, AP1M2, RFFL, GLT8D1, EFNB2, USP2, AKR7A2, AK3, FBXL7, MMD2, SLC35A1, GMCL1, THRB, JADE1, FZD8, FLOT2, QRICH1, EDC3, ENPP4, DDX6,
MATN2, MPC1, VANGL1, SPRY2, MTDH, FBXL4, PRLR, HRH1, HIPK3, ARK2C, RYR3, PDE7B, UBL3, SPINDOC, SLC71A1, CDK6, DZIP1, MAP2K4, CAPN6, EDEM1, PDE7A, ZNF287, RTCB, RNF144A, CAPN2,
SDCBP, TRIM9, ATPAF1, UBXN2A, AGRN, SASH1, RAD51L3-RFFL, ENTPD5, RBM20, LRRC1, SERINC2, UBA6, GPC4, MAPK7, USP48, SLC66A3, THAP2, B4GALNT3, CDR2L, CADM2, TCTA, OTUD3, CTDSPL, DNER, IL11,
CDK18, GPR37, FKBP1B, MYZAP, NEUROD1, CAPZA1, PIGM, RAB2A, EXTL2, BAZ2B, NHLRC3, TGFBR3, BICC1, TBR1, CADPS, MTF2, DHX40, SFXN2, RYBP, MTF1, CTDSP1, PAG1, KICS2, HOXA13, APEX2,
ABHD2, ASPA, ZNF362, SLC6A2, KCTD8, LONRF1, UBOX5, MECOM, STARD4, SMARCC1, SUGT1, TACC2, MMP2, CFL2, TMEM267, THUMPD3, CNGA3, TAB2, MIPOL1, NPLOC4, FRRS1L, CPS1, CCDC28A, SFMBT2, MTPN,
C2CD3, TMEM263, NANP, CREB3L2, FOXK2, ULK2, USP14, E2F6, AKT1S1, FRMD4B, SSR1, PODXL, CPT1A, TLL1, NR5A2, GIT2, PTPN1, EPB41L3, TMED8, EFHD2, TEX261, USF3, CEP350, AKT3, CACNB4,
CHST1, ZXDB, ZBTB7C, EGR1, SORD, BEND3, BTBD10, TMEM45A, TLL2, MSRA, DEPTOR, STT3A, OLFM3, KLHL42, MMP16, COL4A1, SCN7A, UNC119B, DRAM1, C11orf87, MACF1, SNX18, KANK1, DIAPH2, DLGAP2,
ARHGEF3, ARB2A, DUSP6, CCDC177, CNOT7, NWD2, CSTF3, GOLGA8M, GGA2, RP11-382J12.1, PPTC7, MCCC2, RAB43, PBX3, PAPSS2, SP2, CHD1, ATP6V1G1, ZCCHC14, LRRC57, PDGFA, BTAF1, CDON, ASIC1, RYR1,
PTTG1IP, NHSL3, FBXO30, FRMD4A, SIRT1, TENT4B, ERN1, OSBPL6, RIMBP2, RALA, LRP6, SMARCAD1, RANBP10, RUFY2, C3orf70, ELK3, AIDA, C3orf38, PRPF40A, KLF6, UBE2O, GAREM2, RAB34, ZNF292, STAG2,
PCDH8, MEF2A, KCNJ2, MID1, CDYL2, DIXDC1, ZDHHC3, C1orf198, PPP4R1, PHF6, CCND2, DESI2, FRMD8, QSER1, IAPP, MYO9B, RRM2B, MYB, CTNS, CHSY1, PPARGC1B, ZBTB18, LIMA1, USO1, GABRE,
XKR4, RNF128, RELA, CACNB2, ETV3, STOM, EXTL3, THSD7B, P4HA1, BCL2L11, ZBTB16, HEATR1, TMEM168, MINAR1, KIF5A, GGA1, PPARA, SAR1B, KLF13, PRRC1, DHCR24, RYK, TMEM129, ZNF391, IST1,
TUB, EYA4, CHIC1, CHP1, THEM6, DAP, SNIP1, ZC4H2, PDE3B, ZNF654, TOR1AIP2, ZDHHC20, PPFIBP2, KCNK3, PDCD10, ANKFY1, ALCAM, AK4, PTPN9, CNTNAP5, VDAC2, PGRMC2, CLIC5, XPO4, GOLGA8N,
CTSH, EN2, RBM33, LARP4B, AP3M1, ZFYVE21, ANP32E, SLC39A9, KRR1, EIF3J, AFF3, DUSP15, PPM1L, NUDT4, SLC19A2, CACNA2D1, RFX4, ATP7A, SART3, RFX1, YTHDF1, LCLAT1, RASL10B, NAPEPLD, AGO1,
ITPRIP, LHX9, PURA, SERTAD4, ZFP3, PTGFRN, PNN, PABIR2, SLC9A6, RAB9B, SYNC, SLC27A1, MAP7, GALNT13, CNTN1, SKIC3, P4HA2, LARP1, GOLGA8IP, NKAIN2, PLEKHA6, RAF1, IPCEF1, TMCC3, ANKRD52,
ABCC4, RBM24, ZKSCAN3, PTBP3, ABHD3, EML5, KCNQ5, AGFG1, CBLN2, FAM219A, HTR2C, ATL3, TNKS, NLGN4X, FAM219B, PROX1, UACA, RALGPS1, CERT1, VDAC3, RNF11, TRUB1, DCAF12L1, HEPACAM, SH3BP5L,
ARHGEF4, DCP1A, FSTL1, ZCCHC24, CEP41, SCML4, PSKH1, PPP4R1L, SLC31A2, UBE2B, C4orf46, ZFP36L2, SEMA6C, SEC13, RSRC2, STX17, ZNF148, CDH11, ETV1, LPCAT3, MAPK14, WDR45B, EZH2, ASCC2, RAP1B,
LMNB1, KCNK10, ANGEL1, EYA2, GAS2, BRWD3, BAHD1, FNBP1L, DMXL1, PNPLA2, CPNE8, UGT8, ELOC, SDAD1, RICTOR, TMED1, VMP1, CNN3, RAI14, EGR2, DUSP18, KCNV1, CNOT2, NAB1, TENT2,
ABCD2, RAP2C, MED26, KCNK2, DIAPH1, PDK2, AHCYL1, ABHD17C, SLK, PAPOLG, MCM10, TTL, TMEM229A, WIPF3, SEPTIN11, PARP16, PAQR8, NOL4, ISY1-RAB43, RBMS3, PHACTR2, NFIA, SHROOM3, FSD1, IQGAP1,
UBE2W, ETS1, AMOTL1, TRPS1, EML6, NEURL1B, TMEM256-PLSCR3, MAN2A1, CSNK1G2, PEG3, KLHL28, TRIM45, AMMECR1, ZEB1, ROCK2, PID1, TMEM248, CAMTA2, FEM1B, NAMPT, MAP3K2, ZDHHC7, TRIM14, MTMR3, NEK9,
DEPDC1, ARPP19, LPCAT2, EPN2, PDXK, TDRP, ELOVL1, ALG2, ZXDA, CUL5, TMEM178A, NEMP1, WIPF2, TRABD, SNX30, TSN, GCN1, APBB2, TBC1D5, CSNK1G1, TUBG1, CTDSP2, ETF1, OSBPL5, GCH1,
PCGF5, PLEKHH1, EBF3, MBLAC2, IDE, SSH3, LYPD6, G3BP1, CERS2, KCNJ3, SPOCK1, PRRX1, SLC35F5, CCT5, PLEKHF2, C21orf91, NPTN, BSN, BECN1, B4GALT1, IGF2R, LRRC7, ANKRD13A, CDC14A, SAMD12,
DCHS1, RNF216, RRP36, LHX2, WWC3, PRKAG2, SRSF6, SRI, JPH1, AKIRIN1, CWC22, ISG20L2, RCOR1, SREK1, TIPRL, BLOC1S6, PLOD2, C1QL3, NCKIPSD, TMEM87B, SAP30L

Score weaker than -0.2, or not scored (540):
RAB32, DMD, KRAS, SBK1, GOLGA8B, NAV1, MDC1, LOX, PCYOX1, ADIPOR2, SPRED2, SOX12, HIPK2, IGDCC4, ZKSCAN8, LIN28B, RAB4A, AMER2, ZMAT3, TIAL1, GPR22, AGO3, RXRA, MYO1C, AGPS,
KLF16, VPS13A, SLC40A1, RAPGEF1, SDC2, CDK13, NHSL2, RYR2, SEMA4F, PSEN1, COL12A1, ITGA11, ZNF706, ARFGEF3, CRTC1, CLCN6, HIF1AN, GPBP1, WSB2, PITPNM3, DRD2, LZIC, KIF21B, ATF7IP, CDC27,
TMEM178B, STRN, MAU2, PAPPA, IRF2BP2, TMED7, NFIC, STIMATE, DDI2, TBC1D1, PDE10A, MFSD6, IPO11, ZBTB20, NFIX, UBE2Q2, STON2, BRWD1, CSTF2, BACH2, NBEAL2, OSBPL11, ENTPD7, MED12L, CASTOR2,
ECE1, ASXL2, SUB1, CXADR, KLHL21, FMC1-LUC7L2, CSDE1, ZNF605, SCD, NEGR1, RUBCN, DPY19L3, SMCHD1, ZDHHC14, RAB10, IPMK, ADGRA2, PALS1, THOP1, GPRIN3, PSMB5, TJP1, AMPD3, HAPSTR1, SRGAP3,
ZNF507, PHTF2, WIPF1, WDR33, C2orf68, MAGI2, RAB11A, MYO5A, TRIP12, GABRB1, NEDD4L, MTCL3, CEBPG, NUP58, EDNRB, MYH10, CGN, INTU, MYRIP, HMGA1, ZFPM2, HDAC5, TAFA2, SPAG9, CELSR3,
TRIM2, HDLBP, DNAJB12, WDFY1, TMEM198, DCTN4, RALGDS, DICER1, KIAA1958, CRTC3, GOLGA8A, ONECUT3, PRR14L, GNAQ, MYPN, NAV2, SEC62, DENR, GRID1, STK35, SCN4B, PRDM4, ACVR2A, DYRK2, ANKRD50,
FAM135B, SLC7A14, GREB1L, PALS2, FLNB, ZBED4, CDK12, GLCE, B3GALT1, SLIT3, SLC6A5, TLR4, CACNA2D2, FGL2, NACC2, PRKX, PPP6R2, SAMD4B, ITFG1, MTMR12, ALDH6A1, TSHZ2, NUDT3, MAP1B, TOR1B,
DYNC1LI2, DCUN1D5, TRAF6, DENND11, METAP2, AAK1, RAP2B, IL17RD, STOX2, GDAP2, PPP2R5E, SLC2A13, TXNDC5, TBC1D13, LRRC40, VDR, RHOU, CDC6, SLC16A14, B4GALT6, LIMCH1, EMD, RASGEF1A, SOS1, SESTD1,
RTN3, MYRF, ECPAS, PAXBP1, MECP2, PIEZO2, MOCS1, AHNAK, KCNH1, FSTL4, PPM1F, PLEKHM3, FNDC10, SLAIN2, CEP68, BACE1, TTC9, DPYSL5, ZBTB7B, PCCB, CGRRF1, FARP1, SPRTN, CASK, ACTB,
RAPGEF2, GRIN2A, AC129492.6, PHF12, SLC43A2, PDE2A, BMPR1B, GNS, KCTD16, SSH1, MYH9, HIPK1, GLRB, LRFN1, NAV3, PLAG1, ARHGEF7, DENND4C, CCNT2, TET1, EXOSC2, CNTN3, SLC44A5, AP1G1, IFFO2,
PTGR3, CDC42BPA, DIP2B, TMEM181, WAPL, CREB1, ABCA2, DONSON, MSRB1, RAD54L2, ANK1, PHLDB1, CISD2, LMTK2, ZBTB7A, VCF1, HOOK3, FAM234B, FBRSL1, TPST2, MON2, RERE, ETNK1, ZDHHC17, ZBTB39,
CDKL2, TRIM71, NACC1, TMEM184B, ARL5A, NR1D2, KLHL24, PDE4D, DNASE2, HLF, SGCD, IRGQ, GATAD2A, P2RX7, NT5M, SLC15A4, DYNC1LI1, DCUN1D3, HELZ, SNX9, PPP1R9A, SRSF9, SIX4, CCDC6, USP24,
SLC36A1, AFF1, OGFRL1, POGK, GPR137B, NDFIP2, PITPNA, FSTL3, PURB, PLD5, TANC2, PJA2, SYT11, PTPRD, STAT3, HS1BP3, GIGYF1, BCAT1, LAMC1, TFDP2, NKAPD1, CDC42SE2, GSTO2, PPM1A, KLC2,
MYORG, MAP3K3, PLXNA2, GALNT1, CUL4A, SHISAL1, DPH3, SFT2D2, PRKAA2, ARIH1, TRAF3, KIAA0408, GRIA2, FAM107B, SH3PXD2B, LMF2, ERMP1, AC090616.2, USP37, SGSM2, HSPA2, CCDC88A, GGPS1, ZNF318, DPY19L1,
HIC1, TPP2, DESI1, JAM2, ICMT, ITPRID2, ETNK2, GJC1, SH2B3, FAM177A1, SREK1IP1, YEATS2, RNF217, PRKG1, POLH, MARCHF6, SLC4A8, ADAMTS20, PMEPA1, TSPOAP1, CHODL, ZBTB38, LEMD3, BICD1, ALG9,
STAC, ZKSCAN4, SPECC1L, ARF6, DYM, VAT1, TMEM41A, VGLL4, GOLT1B, ADAM23, SEMA6A, ARHGAP31, ST8SIA1, DNAAF9, UBR3, FAM20B, SLC8A1, LRP10, DDX5, ARFGEF2, EFNA5, ZNF219, RP11-766F14.2, RAB14, CEP152,
FZD5, SLC31A1, JAKMIP3, MGAT4A, STRN3, TXLNA, BMP3, MLLT1, EPHA7, UGGT1, EYA3, DYRK1A, PHC2, ACOX1, HOXD11, MYADM, SLITRK6, RNF213, CLOCK, FHIP1A, ASB1, KCTD12, LIPE, SETBP1, SGIP1,
NRP1, SLC25A25, HS3ST3B1, ABR, SLMAP, NFASC, SLC44A1, ATRX, TOB2, CCAR1, TRAM2, MARK1, CPOX, SDK1, KCNJ5, GPM6B, STK4, LMBRD2, DRP2, BRD4, ZNF652, BPNT2, PRICKLE2, SLC35B3, UBE2G2,
EYA1, RAP1GAP2, METTL13, ENOX1, GLI3, SOCS3, GOLGA8H, PLAGL2, ZBTB5, SRGAP2, MDGA1, KCNE5, PLXNB2, TCF20, NCOR2, OGFOD3, TOM1, FBXO28, NUFIP2, RHBDL3, CORO2A, ZNF326, TTC3, MYNN, RSBN1L,
ANXA11, KDM5A, TOX, SUPT7L, SPTLC2, ZNF546, SORCS1, LUC7L2, UTP4, RREB1, FAM199X, MGA, CYLD, GCDH, PDZD2, CDC73, TFE3, DTNA, PLXNA3, CBX5, CA5B, VPS37B, SLC1A4, NCOA2, UBE2V2,
ING1, KCNJ12, POTEI, UBR1, MN1, NCKAP1, AFF4, PRKD1, PER3, SEC63, PCARE, ESYT2, PCDH1, SEMA6D, RFX3, EEA1, LRIG1, FGFR2, PIAS1, OSBP2, GCC1, SHH, FSD1L, KIF2A, CTD-2228K2.5,
JAZF1, GRID2, KANK4, PAM, LRRC75A, OSBP, HDAC4, INF2, XKR7, CHMP2B, PARP8, VANGL2, CYB561D1, CADM1, COL23A1

microRNA family: miR-124-3p.2/506-3p (seed UAAGGCA)
Members: hsa-miR-124-3p.2 UUAAGGCACGCGGUGAAUGC; hsa-miR-506-3p GUAAGGCACCCUUCUGAGUAGA
